GO term: post-translational protein targeting to membrane, translocation
Species: Xenopus tropicalis
Database: Gene Ontology annotations
Description: The process in which a protein translocates through the ER membrane posttranslationally.
Identifier: GO:0031204
Synonyms: posttranslational protein membrane targeting, translocation; posttranslational protein targeting to membrane, translocation; protein translocation during posttranslational protein targeting to membrane
Parent terms: is a intracellular protein transmembrane transport; part of post-translational protein targeting to endoplasmic reticulum membrane
Aspect: biological process
Evidence codes: IBA biological aspect of ancestor

Genes annotated directly (3):
- sec61a1 (Sec61 translocon alpha 1 subunit): involved in, IBA
- sec61b (SEC61 translocon beta subunit): involved in, IBA
- sec62 (SEC62 homolog, preprotein translocation factor): involved in, IBA
